phosphopantothenoylcysteine decarboxylase complex
Xenopus tropicalis, Gene Ontology annotations

A protein complex that catalyzes decarboxylation of 4'-phosphopantothenoylcysteine to yield 4'-phosphopantetheine; this is the third step in the biosynthesis of Coenzyme A. The complex is homotrimeric in many eukaryotes, but is a heterotrimer in Saccharomyces.

Identifier: GO:0071513
Parent terms: is a catalytic complex; part of cytoplasm
Aspect: cellular component
Evidence codes: IBA biological aspect of ancestor

Genes annotated directly (1):
- ppcdc (phosphopantothenoylcysteine decarboxylase): part of, IBA
